Organism: Homo sapiens
Source: DisGeNET, all sources
Class: Disease or Syndrome

Score 0.3 or more (1):
RPGR

Score 0.1 to 0.3 (1):
- RP2 (RP2 activator of ARL3 GTPase)

Score below 0.1, mostly text-mined (6):
- RCC1 (regulator of chromosome condensation 1)
- RASGRF1 (Ras protein specific guanine nucleotide releasing factor 1)
- SOS1 (SOS Ras/Rac guanine nucleotide exchange factor 1)
- OTC (ornithine transcarbamylase)
- RET (ret proto-oncogene)
- COG4 (component of oligomeric golgi complex 4)

Disease: RETINITIS PIGMENTOSA 3
UMLS: C1845667
